GO0048407 platelet derived growth factor binding
Homo sapiens, miEAA, miRWalk GO mature

microRNAs (32):
- hsa-miR-26b-5p
- hsa-miR-324-5p
- hsa-miR-218-5p
- hsa-miR-146b-3p
- hsa-miR-140-5p
- hsa-miR-455-3p
- hsa-miR-92a-3p
- hsa-miR-124-3p
- hsa-miR-16-5p
- hsa-miR-877-3p
- hsa-miR-18a-3p
- hsa-miR-193b-3p
- hsa-miR-99a-5p
- hsa-miR-335-5p
- hsa-miR-133a-3p
- hsa-miR-769-3p
- hsa-let-7b-5p
- hsa-let-7d-5p
- hsa-miR-29b-3p
- hsa-miR-106a-5p
- hsa-miR-224-5p
- hsa-miR-615-3p
- hsa-miR-744-5p
- hsa-let-7g-5p
- hsa-miR-143-3p
- hsa-miR-29a-3p
- hsa-let-7e-5p
- hsa-miR-34a-5p
- hsa-miR-29c-3p
- hsa-miR-125a-5p
- hsa-miR-1301-3p
- hsa-miR-100-5p
